Organism: Homo sapiens
Source: Harmonizome dataset NURSA Protein-Protein Interactions
Set type: interacting protein
Association: protein-protein associations by co-occurrence of proteins in complexes recovered using IP-MS
Measurement: protein complex by immuno-precipitation followed by mass spectrometry

Genes (3):
POLR2A, BPTF, RECQL5

Gene set: POLR2B
polymerase (RNA) II (DNA directed) polypeptide B, 140kDa. This gene encodes the second largest subunit of RNA polymerase II (Pol II), a DNA-dependent RNA polymerase that catalyzes the transcription of DNA into precursors of mRNA, snRNA and microRNA. This subunit and the largest subunit form opposite sides of the center cleft of Pol II. Deletion of the flap loop region of this subunit results in a decrease in the rate of transcriptional elongation. Alternative splicing results in multiple transcript variants. [provided by RefSeq, Dec 2014] (NCBI Entrez Gene Database, 5431)
Link: http://www.ncbi.nlm.nih.gov/gene/5431
